# Tolvaptan

Organism: Homo sapiens
Source: DSigDB
Evidence: text mining of abstracts

Genes named with it (4):
- AQP2 (aquaporin 2): PMID 22628529, 24965902, 24305472, 24305472, 21130961
- AVPR1A (arginine vasopressin receptor 1A): PMID 22257581, 24743526, 24344488, 23388069, 21813818, 22398679
- IFNAR1 (interferon alpha and beta receptor subunit 1): PMID 22406878, 22487409, 22323742, 23420227, 22884529, 20205486
- NONO (non-POU domain containing octamer binding): PMID 23239836, 22971027, 22130104, 21813818, 21881396, 22437213
